Phenotype: resistance to chemicals: decreased (sirolimus) (part 4 of 4)
Species: Saccharomyces cerevisiae S288C
Database: Saccharomyces Genome Database phenotype annotations
Parent terms: is a resistance to chemicals: decreased

Genes whose perturbation gives this phenotype, continued:
- THR4: null, systematic mutation set, sirolimus is rapamycin; moderate sensitivity PMID:14661025
- TIF1: null, systematic mutation set, sirolimus is rapamycin; weak sensitivity PMID:14661025
- TIF3: null, systematic mutation set, sirolimus is rapamycin; strong sensitivity PMID:14661025; null, systematic mutation set, sirolimus is rapamycin PMID:33690632
- TIF35 (translation initiation factor eIF3 core subunit g): null, systematic mutation set, sirolimus is rapamycin PMID:33690632
- TIF4631: null, homozygous diploid, systematic mutation set, sirolimus is rapamycin; strong growth defect PMID:16729036
- TIM18 (Tim18p): null, homozygous diploid, systematic mutation set, sirolimus is rapamycin; moderate growth defect PMID:16729036
- TLG2: null, systematic mutation set, sirolimus is rapamycin PMID:15883373; overexpression, competitive growth, sirolimus is rapamycin PMID:16415861; null, systematic mutation set, sirolimus is rapamycin PMID:21179023
- TMA108: null, systematic mutation set, sirolimus is rapamycin PMID:33690632
- TOM1: null, classical genetics PMID:35310337
- TOP1: null, systematic mutation set, sirolimus is rapamycin PMID:33690632
- TOR1: null, classical genetics, 4-fold increase in sensitivity to rapamycin relative to wt PMID:7499212; null, systematic mutation set, sirolimus is rapamycin; strong sensitivity PMID:14661025; null, systematic mutation set, sirolimus is rapamycin PMID:15883373; 7 more
- TOR2: reduction of function, classical genetics, increased sensitivity to rapamycin relative to wt, and greater sensitivity than a tor1 null mutant PMID:38415789
- TOS7: null, classical genetics, moderate sensitivity; sirolimus is rapamycin PMID:19684113
- TPD3: null, classical genetics, sirolimus is rapamycin PMID:20043226
- TPH3: null, systematic mutation set, sirolimus is rapamycin PMID:33690632
- TPM1: null, systematic mutation set, sirolimus is rapamycin PMID:15883373; null, systematic mutation set, sirolimus is rapamycin PMID:21179023
- TPO4: overexpression, competitive growth, sirolimus is rapamycin PMID:16415861
- TPO5: overexpression, competitive growth, sirolimus is rapamycin PMID:16415861
- TPS1: null, systematic mutation set, sirolimus is rapamycin PMID:15883373; null, systematic mutation set, sirolimus is rapamycin PMID:21179023
- TRA1: conditional, classical genetics, permissive temperature (30°C), sirolimus is rapamycin PMID:18616809; dominant negative, classical genetics, sirolimus is rapamycin PMID:20635087
- TRF5: null, systematic mutation set, sirolimus is rapamycin; weak sensitivity PMID:14661025
- TRK1: null, systematic mutation set, sirolimus is rapamycin PMID:15883373; null, systematic mutation set, sirolimus is rapamycin PMID:33690632
- TRM9: null, systematic mutation set, sirolimus is rapamycin PMID:15883373
- TRP1: null, homozygous diploid, systematic mutation set, sirolimus is rapamycin; strong growth defect PMID:16729036
- TRP3: null, classical genetics, increased sensitivity to rapamycin compared to wt PMID:37984430
- TRP5: null, systematic mutation set, sirolimus is rapamycin PMID:15883373
- TRR1 (thioredoxin-disulfide reductase TRR1): null, classical genetics PMID:30405153
- TSC3: null, systematic mutation set, sirolimus is rapamycin PMID:33690632
- TSR2: null, homozygous diploid, systematic mutation set, sirolimus is rapamycin; moderate growth defect PMID:16729036
- TTI1: conditional, classical genetics, permissive temperature (30°C), sirolimus is rapamycin PMID:21552543; reduction of function, classical genetics, sirolimus is rapamycin PMID:22227188
- TTI2: conditional, classical genetics, permissive temperature (30°C), sirolimus is rapamycin PMID:21552543; repressible, classical genetics, sirolimus is rapamycin PMID:27172216
- TUB1: null, heterozygous diploid, systematic mutation set, sirolimus is rapamycin PMID:15883373
- TUL1: overexpression, competitive growth, sirolimus is rapamycin PMID:16415861
- TUM1 (thiosulfate sulfurtransferase): null, classical genetics, increased sensitivity to rapamycin compared to wt PMID:37984430
- TUP1: null, systematic mutation set, sirolimus is rapamycin PMID:15883373; null, systematic mutation set, sirolimus is rapamycin PMID:33690632
- TUS1: null, systematic mutation set, sirolimus is rapamycin; weak sensitivity PMID:14661025
- TVS1: null, systematic mutation set, sirolimus is rapamycin; moderate sensitivity PMID:14661025
- TYW1: overexpression, competitive growth, sirolimus is rapamycin PMID:16415861
- TYW3: null, systematic mutation set, sirolimus is rapamycin; moderate sensitivity PMID:14661025
- UBA2: reduction of function, systematic mutation set, sirolimus is rapamycin PMID:23390603; null, systematic mutation set, sirolimus is rapamycin PMID:33690632
- UBA4: null, systematic mutation set, sirolimus is rapamycin; moderate sensitivity PMID:14661025; null, systematic mutation set, sirolimus is rapamycin PMID:15883373; null, classical genetics, sirolimus is rapamycin PMID:19145231; 3 more
- UBC11: null, systematic mutation set, sirolimus is rapamycin PMID:21179023
- UBC8: null, classical genetics, sirolimus is rapamycin; hypersensitive PMID:17986252; null, systematic mutation set, sirolimus is rapamycin PMID:21179023
- UBI4: null, classical genetics, sensitive to stress, including rapamycin PMID:40992376
- UBP15: null, systematic mutation set, sirolimus is rapamycin; weak sensitivity PMID:14661025
- UBP2: null, systematic mutation set, sirolimus is rapamycin; weak sensitivity PMID:14661025
- UBP3: null, systematic mutation set, sirolimus is rapamycin PMID:15883373; null, systematic mutation set, sirolimus is rapamycin PMID:33690632
- UCC1: overexpression, competitive growth, sirolimus is rapamycin PMID:16415861
- UFE1 (Ufe1p): null, heterozygous diploid, systematic mutation set, sirolimus is rapamycin PMID:15883373
- UGP1: null, systematic mutation set, sirolimus is rapamycin PMID:33690632
- UME6: null, systematic mutation set, sirolimus is rapamycin PMID:15883373; null, homozygous diploid, systematic mutation set, sirolimus is rapamycin; moderate growth defect PMID:16729036
- UMP1: null, homozygous diploid, systematic mutation set, sirolimus is rapamycin; strong growth defect PMID:16729036
- UPF3: overexpression, competitive growth, sirolimus is rapamycin PMID:16415861
- URA5: null, systematic mutation set, sirolimus is rapamycin; moderate sensitivity PMID:14661025
- URE2 (glutathione peroxidase): null, systematic mutation set, sirolimus is rapamycin PMID:15883373
- URM1: null, systematic mutation set, sirolimus is rapamycin; moderate sensitivity PMID:14661025; null, classical genetics, sirolimus is rapamycin PMID:19145231
- UTP5: null, systematic mutation set, sirolimus is rapamycin PMID:33690632
- VAC14: null, systematic mutation set, sirolimus is rapamycin; moderate sensitivity PMID:14661025; null, systematic mutation set, sirolimus is rapamycin PMID:15883373
- VAC17: null, systematic mutation set, sirolimus is rapamycin PMID:15883373
- VAC8: null, systematic mutation set, sirolimus is rapamycin; moderate sensitivity PMID:14661025; null, systematic mutation set, sirolimus is rapamycin PMID:15883373; null, systematic mutation set, sirolimus is rapamycin PMID:21179023
- VAM10 (Vam10p): null, systematic mutation set, sirolimus is rapamycin; weak sensitivity PMID:14661025
- VAM3: null, systematic mutation set, sirolimus is rapamycin; moderate sensitivity PMID:14661025; null, systematic mutation set, sirolimus is rapamycin PMID:15883373; null, systematic mutation set, sirolimus is rapamycin PMID:21179023; 2 more
- VAM6: null, systematic mutation set, sirolimus is rapamycin; moderate sensitivity PMID:14661025; null, homozygous diploid, systematic mutation set, sirolimus is rapamycin; strong growth defect PMID:16729036; null, homozygous diploid, systematic mutation set, sirolimus is rapamycin PMID:24360837; 1 more
- VAM7 (Vam7p): null, systematic mutation set, sirolimus is rapamycin; moderate sensitivity PMID:14661025; null, systematic mutation set, sirolimus is rapamycin PMID:15883373; null, homozygous diploid, systematic mutation set, sirolimus is rapamycin; strong growth defect PMID:16729036; 2 more
- VAN1: null, systematic mutation set, sirolimus is rapamycin PMID:15883373
- VID24 (glucose-induced degradation complex subunit VID24): null, classical genetics, sirolimus is rapamycin; hypersensitive PMID:17986252
- VID28 (glucose-induced degradation complex subunit VID28): null, classical genetics, sirolimus is rapamycin; hypersensitive PMID:17986252; null, systematic mutation set, sirolimus is rapamycin PMID:33690632
- VID30 (glucose-induced degradation complex subunit VID30): null, classical genetics, sirolimus is rapamycin; hypersensitive PMID:17986252
- VIP1: overexpression, competitive growth, sirolimus is rapamycin PMID:16415861
- VMA1: null, systematic mutation set, sirolimus is rapamycin PMID:33690632
- VMA10: null, systematic mutation set, sirolimus is rapamycin PMID:33690632
- VMA11 (H(+)-transporting V0 sector ATPase subunit c'): null, systematic mutation set, sirolimus is rapamycin; moderate sensitivity PMID:14661025; null, systematic mutation set, sirolimus is rapamycin PMID:33690632
- VMA13: null, systematic mutation set, sirolimus is rapamycin PMID:15883373; null, systematic mutation set, sirolimus is rapamycin PMID:33690632
- VMA16: null, systematic mutation set, sirolimus is rapamycin; moderate sensitivity PMID:14661025; null, systematic mutation set, sirolimus is rapamycin PMID:33690632
- VMA2: null, systematic mutation set, sirolimus is rapamycin PMID:33690632; reduction of function, systematic mutation set PMID:34663920
- VMA21: null, systematic mutation set, sirolimus is rapamycin PMID:33690632
- VMA22: null, systematic mutation set, sirolimus is rapamycin PMID:33690632
- VMA3: null, systematic mutation set, sirolimus is rapamycin PMID:33690632
- VMA4: null, systematic mutation set, sirolimus is rapamycin; moderate sensitivity PMID:14661025; null, systematic mutation set, sirolimus is rapamycin PMID:33690632
- VMA5: null, systematic mutation set, sirolimus is rapamycin; weak sensitivity PMID:14661025; null, systematic mutation set, sirolimus is rapamycin PMID:15883373; null, systematic mutation set, sirolimus is rapamycin PMID:33690632
- VMA7: null, systematic mutation set, sirolimus is rapamycin PMID:33690632
- VMA8: null, systematic mutation set, sirolimus is rapamycin PMID:33690632
- VMA9 (H(+)-transporting V0 sector ATPase subunit e): null, systematic mutation set, sirolimus is rapamycin PMID:33690632
- VMS1: null, systematic mutation set, sirolimus is rapamycin PMID:15883373; null, classical genetics, sirolimus is rapamycin PMID:21070972
- VPH1: null, systematic mutation set, sirolimus is rapamycin; moderate sensitivity PMID:14661025
- VPH2 (Vph2p): null, systematic mutation set, sirolimus is rapamycin; weak sensitivity PMID:14661025; null, systematic mutation set, sirolimus is rapamycin PMID:33690632
- VPS1: null, systematic mutation set, sirolimus is rapamycin; moderate sensitivity PMID:14661025; null, homozygous diploid, systematic mutation set, sirolimus is rapamycin PMID:24360837
- VPS13: null, systematic mutation set, sirolimus is rapamycin PMID:21179023
- VPS16: null, systematic mutation set, sirolimus is rapamycin; strong sensitivity PMID:14661025; null, systematic mutation set, sirolimus is rapamycin PMID:15883373; null, homozygous diploid, systematic mutation set, sirolimus is rapamycin; strong growth defect PMID:16729036; 1 more
- VPS20: null, systematic mutation set, sirolimus is rapamycin PMID:15883373; null, systematic mutation set, sirolimus is rapamycin PMID:33690632
- VPS24 (ESCRT-III subunit protein VPS24): null, systematic mutation set, sirolimus is rapamycin; weak sensitivity PMID:14661025; null, systematic mutation set, sirolimus is rapamycin PMID:15883373; null, systematic mutation set, sirolimus is rapamycin PMID:33690632
- VPS25: null, systematic mutation set, sirolimus is rapamycin; moderate sensitivity PMID:14661025
- VPS27 (ESCRT-0 subunit protein VPS27): null, systematic mutation set, sirolimus is rapamycin PMID:15883373; null, systematic mutation set, sirolimus is rapamycin PMID:33690632
- VPS28: null, systematic mutation set, sirolimus is rapamycin PMID:15883373; null, systematic mutation set, sirolimus is rapamycin PMID:33690632
- VPS29 (retromer subunit VPS29): null, systematic mutation set, sirolimus is rapamycin; weak sensitivity PMID:14661025; null, systematic mutation set, sirolimus is rapamycin PMID:15883373; null, systematic mutation set, sirolimus is rapamycin PMID:33690632
- VPS3: null, systematic mutation set, sirolimus is rapamycin; weak sensitivity PMID:14661025; null, systematic mutation set, sirolimus is rapamycin PMID:15883373; null, homozygous diploid, systematic mutation set, sirolimus is rapamycin PMID:24360837; 1 more
- VPS30: null, systematic mutation set, sirolimus is rapamycin; weak sensitivity PMID:14661025
- VPS33: null, systematic mutation set, sirolimus is rapamycin PMID:33690632
- VPS34: null, classical genetics, strong sensitivity; sirolimus is rapamycin PMID:19684113; null, classical genetics, sirolimus is rapamycin PMID:20043226; null, systematic mutation set, sirolimus is rapamycin PMID:33690632
- VPS35: null, systematic mutation set, sirolimus is rapamycin; moderate sensitivity PMID:14661025; null, systematic mutation set, sirolimus is rapamycin PMID:15883373; null, classical genetics, sirolimus is rapamycin PMID:38536036
- VPS36: null, systematic mutation set, sirolimus is rapamycin; moderate sensitivity PMID:14661025; null, systematic mutation set, sirolimus is rapamycin PMID:15883373; null, homozygous diploid, systematic mutation set, sirolimus is rapamycin PMID:24360837; 1 more
- VPS38: null, systematic mutation set, sirolimus is rapamycin; weak sensitivity PMID:14661025; null, systematic mutation set, sirolimus is rapamycin PMID:15883373
- VPS4: null, systematic mutation set, sirolimus is rapamycin; weak sensitivity PMID:14661025; null, systematic mutation set, sirolimus is rapamycin PMID:15883373; null, systematic mutation set, sirolimus is rapamycin PMID:33690632; 1 more
- VPS41: null, systematic mutation set, sirolimus is rapamycin; moderate sensitivity PMID:14661025; null, systematic mutation set, sirolimus is rapamycin PMID:15883373; null, homozygous diploid, systematic mutation set, sirolimus is rapamycin; strong growth defect PMID:16729036; 1 more
- VPS45 (Vps45p): null, classical genetics, sirolimus is rapamycin PMID:20043226; null, homozygous diploid, systematic mutation set, sirolimus is rapamycin PMID:24360837
- VPS5: null, systematic mutation set, sirolimus is rapamycin; weak sensitivity PMID:14661025; null, classical genetics, sirolimus is rapamycin PMID:38536036
- VPS51: null, systematic mutation set, sirolimus is rapamycin; weak sensitivity PMID:14661025; null, systematic mutation set, sirolimus is rapamycin PMID:15883373
- VPS52: null, systematic mutation set, sirolimus is rapamycin PMID:15883373; null, classical genetics, sirolimus is rapamycin PMID:20043226; null, systematic mutation set, sirolimus is rapamycin PMID:33690632
- VPS53: null, systematic mutation set, sirolimus is rapamycin PMID:15883373; null, systematic mutation set, sirolimus is rapamycin PMID:21179023
- VPS54: null, systematic mutation set, sirolimus is rapamycin PMID:15883373; null, classical genetics, sirolimus is rapamycin PMID:20043226; null, systematic mutation set, sirolimus is rapamycin PMID:33690632
- VPS60: overexpression, competitive growth, sirolimus is rapamycin PMID:16415861
- VPS61: null, systematic mutation set, sirolimus is rapamycin PMID:15883373
- VPS64: null, systematic mutation set, sirolimus is rapamycin; weak sensitivity PMID:14661025; null, systematic mutation set, sirolimus is rapamycin PMID:15883373
- VPS65: null, systematic mutation set, sirolimus is rapamycin PMID:15883373
- VPS69: null, homozygous diploid, systematic mutation set, sirolimus is rapamycin; moderate growth defect PMID:16729036
- VPS71: null, systematic mutation set, sirolimus is rapamycin PMID:33690632
- VPS72 (Vps72p): null, systematic mutation set, sirolimus is rapamycin PMID:33690632
- VPS8: null, systematic mutation set, sirolimus is rapamycin; weak sensitivity PMID:14661025; null, systematic mutation set, sirolimus is rapamycin PMID:15883373
- VPS9: null, systematic mutation set, sirolimus is rapamycin; weak sensitivity PMID:14661025; null, systematic mutation set, sirolimus is rapamycin PMID:15883373
- VRP1: null, systematic mutation set, sirolimus is rapamycin; moderate sensitivity PMID:14661025; null, systematic mutation set, sirolimus is rapamycin PMID:15883373; null, homozygous diploid, systematic mutation set, sirolimus is rapamycin; moderate growth defect PMID:16729036; 1 more
- VSB1: null, systematic mutation set, sirolimus is rapamycin PMID:15883373
- VTI1: overexpression, competitive growth, sirolimus is rapamycin PMID:16415861
- WHI2: null, systematic mutation set, sirolimus is rapamycin PMID:15883373
- WHI3: null, systematic mutation set, sirolimus is rapamycin; moderate sensitivity PMID:14661025; null, systematic mutation set, sirolimus is rapamycin PMID:15883373; null, homozygous diploid, systematic mutation set, sirolimus is rapamycin; strong growth defect PMID:16729036
- WSC3: null, classical genetics, mild growth defect in the presence of rapamycin PMID:38949052
- WSC4: null, classical genetics, mild growth defect in the presence of rapamycin; wsc4-Δ slg1-Δ double mutant fails to grow on rapamy PMID:38949052
- XRS2: null, classical genetics, DNA repair mutant involved in early stage of homologous recombination is rapamycin sensitive PMID:37366415
- YAF9: null, systematic mutation set, sirolimus is rapamycin PMID:15883373; null, classical genetics, sirolimus is rapamycin PMID:20635087; null, systematic mutation set, sirolimus is rapamycin PMID:33690632; 1 more
- YAP1: null, homozygous diploid, sirolimus is rapamycin PMID:20041210; null, systematic mutation set, sirolimus is rapamycin PMID:21179023
- YAP3: null, homozygous diploid, sirolimus is rapamycin PMID:20041210
- YBL071C: null, systematic mutation set, sirolimus is rapamycin PMID:15883373
- YBL094C: null, systematic mutation set, sirolimus is rapamycin PMID:33690632
- YBR090C (uncharacterized protein): null, systematic mutation set, sirolimus is rapamycin; weak sensitivity PMID:14661025
- YBR134W: null, systematic mutation set, sirolimus is rapamycin PMID:33690632
- YBR284W: null, systematic mutation set, sirolimus is rapamycin PMID:15883373; overexpression, competitive growth, sirolimus is rapamycin PMID:16415861
- YCK2 (serine/threonine protein kinase YCK2): null, systematic mutation set, sirolimus is rapamycin; weak sensitivity PMID:14661025
- YCL001W-A: null, systematic mutation set, sirolimus is rapamycin PMID:15883373
- YCL002C (uncharacterized protein): null, systematic mutation set, sirolimus is rapamycin PMID:33690632
- YCL007C: null, systematic mutation set, sirolimus is rapamycin; strong sensitivity PMID:14661025; null, systematic mutation set, sirolimus is rapamycin PMID:33690632
- YCL074W: null, systematic mutation set, sirolimus is rapamycin; weak sensitivity PMID:14661025
- YDJ1: null, systematic mutation set, sirolimus is rapamycin; moderate sensitivity PMID:14661025; null, systematic mutation set, sirolimus is rapamycin PMID:15883373; null, classical genetics, sirolimus is rapamycin PMID:22851130; 1 more
- YDL041W: null, homozygous diploid, systematic mutation set, sirolimus is rapamycin; strong growth defect PMID:16729036; null, homozygous diploid, systematic mutation set, sirolimus is rapamycin PMID:24360837
- YDL118W: null, systematic mutation set, sirolimus is rapamycin PMID:15883373; null, homozygous diploid, systematic mutation set, sirolimus is rapamycin; moderate growth defect PMID:16729036
- YDL152W: null, systematic mutation set, sirolimus is rapamycin PMID:33690632
- YDL172C: null, systematic mutation set, sirolimus is rapamycin; moderate sensitivity PMID:14661025; null, homozygous diploid, systematic mutation set, sirolimus is rapamycin; strong growth defect PMID:16729036
- YDL186W: overexpression, competitive growth, sirolimus is rapamycin PMID:16415861
- YDL199C: overexpression, competitive growth, sirolimus is rapamycin PMID:16415861
- YDR008C: null, homozygous diploid, systematic mutation set, sirolimus is rapamycin; moderate growth defect PMID:16729036
- YDR048C: null, systematic mutation set, sirolimus is rapamycin PMID:15883373; null, homozygous diploid, systematic mutation set, sirolimus is rapamycin; strong growth defect PMID:16729036
- YDR095C: null, systematic mutation set, sirolimus is rapamycin PMID:15883373
- YDR114C: null, systematic mutation set, sirolimus is rapamycin PMID:15883373
- YDR415C: null, systematic mutation set, sirolimus is rapamycin PMID:15883373
- YDR417C: null, homozygous diploid, systematic mutation set, moderate growth defect; sirolimus is rapamycin PMID:16729036
- YDR433W: null, systematic mutation set, sirolimus is rapamycin; moderate sensitivity PMID:14661025; null, systematic mutation set, sirolimus is rapamycin PMID:33690632
- YDR445C: null, systematic mutation set, sirolimus is rapamycin PMID:15883373
- YDR514C: overexpression, competitive growth, sirolimus is rapamycin PMID:16415861
- YEL045C: null, systematic mutation set, sirolimus is rapamycin; weak sensitivity PMID:14661025
- YEL1: overexpression, competitive growth, sirolimus is rapamycin PMID:16415861
- YER119C-A: null, homozygous diploid, systematic mutation set, sirolimus is rapamycin PMID:24360837; null, systematic mutation set, sirolimus is rapamycin PMID:33690632
- YFH1: null, systematic mutation set, sirolimus is rapamycin PMID:33690632
- YGL074C: null, systematic mutation set, sirolimus is rapamycin PMID:33690632
- YGR064W: null, systematic mutation set, sirolimus is rapamycin PMID:15883373; null, systematic mutation set, sirolimus is rapamycin PMID:33690632
- YGR122W: null, systematic mutation set, sirolimus is rapamycin PMID:15883373
- YHL008C: overexpression, competitive growth, sirolimus is rapamycin PMID:16415861; null, systematic mutation set, sirolimus is rapamycin PMID:33690632
- YHL037C: null, systematic mutation set, sirolimus is rapamycin PMID:33690632
- YIA6: null, systematic mutation set, sirolimus is rapamycin PMID:33690632
- YIL067C: null, homozygous diploid, systematic mutation set, sirolimus is rapamycin PMID:24360837
- YIL092W: null, systematic mutation set, sirolimus is rapamycin; weak sensitivity PMID:14661025
- YIL141W: null, systematic mutation set, sirolimus is rapamycin PMID:33690632
- YIM1: null, systematic mutation set, sirolimus is rapamycin; weak sensitivity PMID:14661025
- YIR043C: null, systematic mutation set, sirolimus is rapamycin; weak sensitivity PMID:14661025
- YJL135W: null, systematic mutation set, sirolimus is rapamycin PMID:33690632
- YJL195C: null, systematic mutation set, sirolimus is rapamycin PMID:33690632
- YJL202C: null, heterozygous diploid, systematic mutation set, sirolimus is rapamycin PMID:15883373
- YKE2: null, systematic mutation set, sirolimus is rapamycin PMID:15883373
- YKL096C-B: null, systematic mutation set, sirolimus is rapamycin PMID:33690632
- YKL118W: null, systematic mutation set, sirolimus is rapamycin; weak sensitivity PMID:14661025; null, systematic mutation set, sirolimus is rapamycin PMID:33690632
- YKR032W: null, systematic mutation set, sirolimus is rapamycin; weak sensitivity PMID:14661025
- YKR033C: null, systematic mutation set, sirolimus is rapamycin; weak sensitivity PMID:14661025
- YKR040C: null, systematic mutation set, sirolimus is rapamycin; weak sensitivity PMID:14661025
- YKR047W: null, systematic mutation set, sirolimus is rapamycin; moderate sensitivity PMID:14661025
- YKR075C: overexpression, competitive growth, sirolimus is rapamycin PMID:16415861
- YLR152C: overexpression, competitive growth, sirolimus is rapamycin PMID:16415861
- YLR317W: null, systematic mutation set, sirolimus is rapamycin PMID:33690632
- YLR358C: null, systematic mutation set, sirolimus is rapamycin PMID:15883373; null, systematic mutation set, sirolimus is rapamycin PMID:33690632
- YME1 (i-AAA protease YME1): null, homozygous diploid, systematic mutation set, sirolimus is rapamycin; moderate growth defect PMID:16729036
- YML012C-A: null, systematic mutation set, sirolimus is rapamycin; weak sensitivity PMID:14661025
- YML094C-A: null, systematic mutation set, sirolimus is rapamycin; moderate sensitivity PMID:14661025
- YML122C: null, systematic mutation set, sirolimus is rapamycin PMID:15883373
- YMR001C-A: null, systematic mutation set, sirolimus is rapamycin PMID:33690632
- YMR031W-A: null, systematic mutation set, sirolimus is rapamycin PMID:33690632
- YNG2 (histone acetyltransferase YNG2): null, classical genetics, sirolimus is rapamycin PMID:20635087; null, systematic mutation set, sirolimus is rapamycin PMID:33690632; null, classical genetics PMID:34694912
- YNL058C: overexpression, competitive growth, sirolimus is rapamycin PMID:16415861
- YNL115C: overexpression, competitive growth, sirolimus is rapamycin PMID:16415861
- YNL120C: null, systematic mutation set, sirolimus is rapamycin PMID:15883373; null, homozygous diploid, systematic mutation set, sirolimus is rapamycin; strong growth defect PMID:16729036
- YNL134C: null, systematic mutation set, sirolimus is rapamycin; weak sensitivity PMID:14661025
- YNL190W: null, systematic mutation set, sirolimus is rapamycin PMID:15883373; null, systematic mutation set, sirolimus is rapamycin PMID:33690632
- YNL208W: null, systematic mutation set, sirolimus is rapamycin; weak sensitivity PMID:14661025
- YNL276C: null, heterozygous diploid, systematic mutation set, sirolimus is rapamycin PMID:15883373
- YNL296W: null, systematic mutation set, sirolimus is rapamycin; weak sensitivity PMID:14661025; null, systematic mutation set, sirolimus is rapamycin PMID:33690632
- YNR005C: null, systematic mutation set, sirolimus is rapamycin PMID:15883373
- YNR025C: null, systematic mutation set, sirolimus is rapamycin; weak sensitivity PMID:14661025
- YOR012W: null, systematic mutation set, sirolimus is rapamycin PMID:15883373
- YOR289W: null, systematic mutation set, sirolimus is rapamycin; weak sensitivity PMID:14661025
- YOR292C: null, systematic mutation set, sirolimus is rapamycin; weak sensitivity PMID:14661025
- YOR309C: null, systematic mutation set, sirolimus is rapamycin; moderate sensitivity PMID:14661025
- YOR331C: null, systematic mutation set, sirolimus is rapamycin PMID:33690632
- YOR343C: null, systematic mutation set, sirolimus is rapamycin; weak sensitivity PMID:14661025
- YPK1: null, systematic mutation set, sirolimus is rapamycin PMID:33690632; reduction of function, systematic mutation set PMID:34663920
- YPL102C: null, systematic mutation set, sirolimus is rapamycin PMID:15883373
- YPL238C: null, systematic mutation set, sirolimus is rapamycin PMID:33690632
- YPL257W (uncharacterized protein): overexpression, competitive growth, sirolimus is rapamycin PMID:16415861
- YPL264C: overexpression, competitive growth, sirolimus is rapamycin PMID:16415861
- YPR050C: null, systematic mutation set, sirolimus is rapamycin PMID:15883373; null, homozygous diploid, systematic mutation set, sirolimus is rapamycin PMID:24360837
- YPR078C: overexpression, competitive growth, sirolimus is rapamycin PMID:16415861
- YPR084W: null, systematic mutation set, sirolimus is rapamycin; moderate sensitivity PMID:14661025
- YPR170C: null, systematic mutation set, sirolimus is rapamycin PMID:33690632
- YPT11: overexpression, competitive growth, sirolimus is rapamycin PMID:16415861
- YPT6: null, systematic mutation set, sirolimus is rapamycin PMID:15883373; null, classical genetics, elevated temperature (37°C), rapamycin sensitive at elevated temperature, indicative of a heat stress-dependent autophagy defect PMID:27462928
- YPT7: null, systematic mutation set, sirolimus is rapamycin; moderate sensitivity PMID:14661025; null, systematic mutation set, sirolimus is rapamycin PMID:15883373; null, homozygous diploid, systematic mutation set, sirolimus is rapamycin; strong growth defect PMID:16729036; 1 more
- YRB1: null, systematic mutation set, sirolimus is rapamycin PMID:33690632
- YRB2: null, systematic mutation set, sirolimus is rapamycin PMID:33690632
- YUR1: null, systematic mutation set, sirolimus is rapamycin PMID:15883373; null, systematic mutation set, sirolimus is rapamycin PMID:33690632
- YVH1: null, homozygous diploid, systematic mutation set, sirolimus is rapamycin; moderate growth defect PMID:16729036
- ZDS1: null, systematic mutation set, sirolimus is rapamycin PMID:15883373
- ZPR1: conditional, classical genetics, permissive temperature (30°C), sirolimus is rapamycin PMID:12242280; reduction of function, systematic mutation set, sirolimus is rapamycin PMID:23390603; null, systematic mutation set, sirolimus is rapamycin PMID:33690632
- ZRC1: overexpression, competitive growth, sirolimus is rapamycin PMID:16415861
- ZUO1: null, homozygous diploid, systematic mutation set, sirolimus is rapamycin; moderate growth defect PMID:16729036; null, classical genetics, sirolimus is rapamycin PMID:22851130; null, classical genetics, increased sensitivity to rapamycin compared to wt and similar to that of the knockout PMID:37984430; 2 more
